# PMC8209092-41598 2021 89810 MOESM4 ESM.xlsx-LPS DOWN-SYMBOL

Organism: Homo sapiens
Source: Enrichr library Rummagene signatures
Set type: gene sets mined from supplementary tables of open-access papers
Resource: https://rummagene.com/

Labelled down (30):
ABHD12, ACP5, ARPC2, BCL10, CSE1L, DPP4, ELMO1, ERGIC1, FAP, FBP1, GLB1, GSTZ1, HSPA1A, INF2, INPP5D, ITGA6, MARCKS, NAGA, NPC1, NUP93, PTTG1IP, RAE1, SNX3, SNX4, SPCS3,
SRP14, STAB1, STMN1, STX16, STX7

Study: PMC8209092
